# uroporphyrinogen decarboxylase activity

Organism: Drosophila melanogaster
Source: Gene Ontology annotations
Aspect: molecular function
Evidence codes: IBA biological aspect of ancestor; IEA electronic annotation; ISS sequence or structural similarity

Catalysis of the reaction: uroporphyrinogen-III = coproporphyrinogen + 4 CO2.

Genes annotated directly (1):
- Urod (Uroporphyrinogen decarboxylase): enables, IEA; ISS; IBA

Identifier: GO:0004853
Parent terms: is a carboxy-lyase activity
